GO term: regulation of vascular endothelial growth factor production
Species: Mus musculus
Database: Gene Ontology annotations
Description: Any process that modulates the frequency, rate, or extent of production of vascular endothelial growth factor.
Identifier: GO:0010574
Parent terms: is a regulation of cytokine production
Regulates: regulates vascular endothelial growth factor production
Child terms with annotated genes: positive regulation of vascular endothelial growth factor production (30); negative regulation of vascular endothelial growth factor production (3)
Aspect: biological process
Evidence codes: IMP mutant phenotype; ISO sequence orthology

Genes annotated directly (5):
- Aqp4 (aquaporin 4): involved in, ISO
- Ccl2 (C-C motif chemokine ligand 2): involved in, IMP PMID:14566334
- Ccr2 (C-C motif chemokine receptor 2): involved in, IMP PMID:14566334
- Il6 (interleukin 6): involved in, ISO
- Ndrg2 (N-myc downstream regulated gene 2): acts upstream of or within, IMP PMID:19815093

Further genes annotated to more specific terms (32):
- Adora2b (adenosine A2b receptor)
- AI182371 (expressed sequence AI182371)
- Arnt (aryl hydrocarbon receptor nuclear translocator)
- Atf4 (activating transcription factor 4)
- Brca1 (breast cancer 1, early onset)
- Bsg (basigin)
- C3 (complement component 3)
- C3ar1 (complement component 3a receptor 1)
- C5ar1 (complement component 5a receptor 1)
- Ccbe1 (collagen and calcium binding EGF domains 1)
- Cxcl17 (C-X-C motif chemokine ligand 17)
- Cyp1b1 (cytochrome P450, family 1, subfamily b, polypeptide 1)
- Eif2ak3 (eukaryotic translation initiation factor 2 alpha kinase 3)
- Flt1 (FMS-like tyrosine kinase 1)
- Flt4 (FMS-like tyrosine kinase 4)
- Gata4 (GATA binding protein 4)
- Hc (hemolytic complement)
- Hif1a (hypoxia inducible factor 1, alpha subunit)
- Hpse (heparanase)
- Il1a (interleukin 1 alpha)
- Il1b (interleukin 1 beta)
- Isl1 (ISL1 transcription factor, LIM/homeodomain)
- Nodal (nodal growth differentiation factor)
- Nox1 (NADPH oxidase 1)
- Nutf2 (nuclear transport factor 2)
- Ptgs2 (prostaglandin-endoperoxide synthase 2)
- Rela (Rela proto-oncogene, NFKB subunit)
- Rora (RAR-related orphan receptor alpha)
- Sars1 (seryl-tRNA synthetase 1)
- Stat3 (signal transducer and activator of transcription 3)
- Sulf1 (sulfatase 1)
- Sulf2 (sulfatase 2)
